Gene list: double-strand break repair
Species: Homo sapiens
Database: Harmonizome dataset GO Biological Process Annotations 2023
Description: The repair of double-strand breaks in DNA via homologous and nonhomologous mechanisms to reform a continuous DNA helix. (Gene Ontology, GO_0006302)
Link: http://amigo.geneontology.org/amigo/term/GO_0006302
Set type: biological process
Association: gene-biological process associations from curated gene annotations
Measurement: association by literature curation

Genes (169):
YY1, RAD51D, BRCA2, POLA1, AP5Z1, ZMYND8, LIG4, BABAM1, EME2, ANKLE1, RNF138, DDX1, PIAS4, POLN, RAD50, BABAM2, RBBP8, BLM, CHEK2, PRKDC, TRIP13, IFFO1, DEPDC1B, SWI5, RAD52,
SFPQ, MCM8, NSMCE1, PRPF19, SPIDR, PPP5C, SMC5, XRCC5, ACTR8, XRCC2, EPC1, POLL, RAD51C, TOP3A, HMGB1, MTA1, ERCC5, NABP1, EME1, RECQL, UBE2N, RPA4, HMGB2, NUCKS1, MBTD1,
SMARCAL1, CHD4, TONSL, TDP1, GEN1, UIMC1, PARP2, RAD54B, NHEJ1, KDM2A, REC8, RPA3, POLQ, STON1, MCM9, SMARCAD1, POLB, APLF, RNF169, UBE2V2, FBH1, RFWD3, RMI1, LIG3, SFR1,
VCP, PNKP, RNF8, TP53BP1, TENT4A, MPND, EID3, PPP4C, ABRAXAS1, NSD2, RECQL4, DCLRE1B, WDR48, RAD21, HPF1, PARP3, RNF168, PAXX, FSCN1, PALB2, HELQ, MRPL36, INTS3, CYREN, HUS1B,
POLM, PARP9, MEIOB, RECQL5, EXD2, NSMCE4A, NABP2, RMI2, ERCC4, RAD51, SIRT6, DNTT, DNA2, WRN, NPC1, MORF4L1, SLF2, ZSWIM7, ERCC1, EYA3, RPA2, PSMD14, H2AX, EYA1, INO80,
SWSAP1, MRE11, ZFYVE26, CDCA5, AP5S1, SETMAR, FEN1, REV3L, RPA1, ATP23, DCLRE1A, NSMCE2, SLX4, SLF1, XRCC6, DTX3L, XRCC3, PARP1, BRCA1, NBN, RAD51AP1, KDM4D, ZGRF1, KAT5, SLX1A,
AUNIP, RAD51B, INIP, ATM, SMC6, MAD2L2, MMS22L, SAMHD1, DCLRE1C, NSMCE3, HUS1, MUS81, CIB1, SETX, SEM1, TDP2, CNOT12, XRCC4, ACTR5
